SB-258719
Homo sapiens, Probes & Drugs

Targets (4):
- DRD2 (dopamine receptor D2): cellular pActivity 5.4
- HTR1D (5-hydroxytryptamine receptor 1D): cellular pActivity 5.5
- DRD3 (dopamine receptor D3): cellular pActivity 5.4
- HTR7 (5-hydroxytryptamine receptor 7): inverse agonist, antagonist; biochemical pActivity 7.5; cellular pActivity 7.6
